Structure: adrenal gland zona fasciculata
Species: Mus musculus
Database: Alliance of Genome Resources curated wild-type expression
Identifier: EMAPA:35114
Parent terms: part of adrenal cortex zone
Aspect: anatomical structure

Genes expressed here (12):
- Adh1 (alcohol dehydrogenase 1 (class I)): (TS28, RNA in situ) PMID:8892527; (TS28, RNA in situ) PMID:16047160
- Adh4 (alcohol dehydrogenase 4 (class II), pi polypeptide): (TS28, RNA in situ) PMID:16047160
- Adh7 (alcohol dehydrogenase 7 (class IV), mu or sigma polypeptide): (TS28, RNA in situ) PMID:8892527
- Axl (AXL receptor tyrosine kinase): (TS28, RNA in situ) PMID:1320243
- Erbb2 (erb-b2 receptor tyrosine kinase 2): (TS28, immunohistochemistry) PMID:7887448
- Lipa (lipase A, lysosomal acid type): (TS28, immunohistochemistry) PMID:8725147; (TS28, RNA in situ) PMID:8725147
- Map7 (microtubule-associated protein 7): (TS28, immunohistochemistry) PMID:9745708
- Mki67 (antigen identified by monoclonal antibody Ki 67): (TS28, immunohistochemistry) PMID:22198434
- Ndrg2 (N-myc downstream regulated gene 2): (TS28, immunohistochemistry) PMID:16520977
- Pde11a (phosphodiesterase 11A): (TS28, immunohistochemistry) PMID:33127481
- Sparc (secreted acidic cysteine rich glycoprotein): (TS28, RNA in situ) PMID:2440898
- Thbs2 (thrombospondin 2): (TS28, immunohistochemistry) PMID:9705966
